Phenotype: polychromatophilic erythroblast
Species: Danio rerio
Database: ZFIN single-gene phenotypes, by affected structure or process
Description: A nucleated, immature erythrocyte in which the nucleus occupies a relatively smaller part of the cell than in its precursor, the basophilic erythroblast. The cytoplasm is beginning to acquire hemoglobin and thus is no longer a purely blue color, but takes on an acidophilic tint, which becomes progressively more marked as the cell matures. The chromatin of the nucleus is arranged in coarse, deeply staining clumps.
Identifier: ZFA:0005241
Synonyms: intermediate erythroblast; polychromatic erythroblast; polychromatic normoblast; rubricyte
Parent terms: is a erythroblast
Aspect: zebrafish anatomy

Genes whose perturbation gives this phenotype (1):
- tet2 (tet methylcytosine dioxygenase 2): (increased amount) AB + MO1-tet2 ZDB-PUB-140303-33
